regulation of hormone levels
Homo sapiens, Harmonizome dataset GO Biological Process Annotations 2015

Any process that modulates the levels of hormone within an organism or a tissue. A hormone is any substance formed in very small amounts in one specialized organ or group of cells and carried (sometimes in the bloodstream) to another organ or group of cells in the same organism, upon which it has a specific regulatory action. (Gene Ontology, GO_0010817)

Link: http://amigo.geneontology.org/amigo/term/GO:0010817
Set type: biological process

Genes (228):
AANAT, ABCC2, ACE, ACE2, ACVR2B, ADH4, ADH7, ADM, ADORA3, AFP, AGT, AGTR2, AKR1B1, AKR1C1, AKR1C2, AKR1C3, AKR1C4, AKR1D1, ALDH1A1, ALDH1A2, ALDH1A3, ALDH8A1, ALDH9A1, ANPEP, ANXA1,
AQP1, ASMT, ATP6AP2, AWAT2, BACE2, BCAT2, BCO1, BCO2, BTK, CACNA1A, CACNA1C, CACNA1H, CAMK2G, CARTPT, CDK16, CGA, CHST8, CHST9, CMA1, COMT, CORIN, CPA3, CPE, CPLX1, CPLX3,
CPQ, CRABP2, CRHBP, CRHR1, CRYM, CTSG, CTSZ, CYB5R4, CYP11A1, CYP11B1, CYP11B2, CYP17A1, CYP19A1, CYP1A1, CYP1B1, CYP21A2, CYP26A1, CYP26B1, CYP26C1, CYP3A4, DDO, DGAT1, DGAT2, DHRS2, DHRS3,
DHRS9, DIO1, DIO2, DIO3, DUOX1, DUOX2, ECE1, ECE2, EDN1, EDN3, EIF2AK3, ENPEP, ERO1B, ESR1, EXOC3L1, FAM3B, FDX1, FDX2, FDXR, FFAR1, FFAR4, FKBP1B, FOXA1, FOXE1, FSHB,
FURIN, FZD4, GAL, GATA3, GCNT4, GHRH, GHRHR, GHRL, GHSR, GPR119, HFE, HNF1B, HSD17B1, HSD17B11, HSD17B12, HSD17B3, HSD17B4, HSD17B6, HSD17B7, HSD17B8, HSD3B1, HSD3B2, HTT, IDE, IL1RN,
IL6, ILDR2, INHBA, IYD, KLK6, LEP, LHB, LRAT, LTBP4, LY6E, LYN, MAFA, MC4R, MED1, MME, MYO5A, NEUROD1, NGF, NPFF, NR5A1, PCLO, PCSK1, PCSK1N, PCSK2, PCSK5,
PCSK6, PCSK7, PDGFRA, PDX1, PLEKHA1, POMC, PPARGC1A, PRLHR, PTPN11, PTPRN, RAB11B, RAB11FIP2, RAB11FIP5, RAB1A, RAPGEF4, RBP4, RDH10, RDH11, RDH12, RDH5, RDH8, REN, RETSAT, RIMS2, RPE65,
SAFB, SCARB1, SCG5, SCPEP1, SDR16C5, SERPINA7, SGPL1, SHH, SLC16A2, SLC18A2, SLC22A1, SLC22A9, SLC30A8, SLC5A5, SMAD2, SMPD3, SNAP23, SNX19, SOX8, SRD5A1, SRD5A2, SRD5A3, STAR, STARD3, STARD5,
STAT5B, STRA6, STXBP3, SULT1A1, SULT1B1, SULT1E1, TACR2, TBX3, TG, TIPARP, TMF1, TPO, TRPV4, TSHB, TTR, UBE2Q1, UGT1A1, UGT1A3, UGT1A7, UGT1A8, UGT1A9, UGT2B11, UGT2B4, UGT2B7, VGF,
VIP, WNT4, YWHAZ
